# ectrodactyly

Organism: Homo sapiens
Source: Harmonizome dataset HPO Gene-Disease Associations
Set type: phenotype
Association: gene-phenotype associations by mapping disease genes to disease phenotypes
Measurement: association by data aggregation

A condition in which middle parts of the hands and/or feet (digits and meta-carpals and -tarsals) are missing giving a cleft appearance. The severity is very variable ranging from slightly hypoplastic 3rd toe/fingers over absent 2nd or 3rd toes/fingers as far as oligo- or monodactyl hands and/or feet. (Human Phenotype Ontology, HP_0100257)

Genes (47):
SMC3 SEMA3E FGFR3 CDH3 NIPBL TP63 DOCK6 IRF6 WNT10B DHCR7 FNBP4 ROR2 TBX3 NOTCH1 RBPJ SLC52A2 MBTPS2 EOGT FBXW4 BHLHA9 SMOC1 PMP22 SMC1A INF2 ARHGAP31
MED12 FGFR2 RAD21 SALL1 CHD7 LRP4 ARSB PORCN RECQL4 BTRC WNT7A DLX5 SEM1 GDAP1 IDS HDAC8 SNX3 GNPTAB CTDP1 HSD17B4 FGFR1 MMP2

Link: http://compbio.charite.de/hpoweb/showterm?id=HP:0100257
